Organism: Danio rerio
Source: Alliance of Genome Resources curated wild-type expression
Aspect: zebrafish anatomy

Genes expressed here (69):
- opa3 (outer mitochondrial membrane lipid metabolism regulator OPA3): (Larval:Protruding-mouth, RNA in situ) PMID:20627962
- plxna1a (plexin A1a): (Hatching:Pec-fin, RNA in situ) PMID:29107805
- ptf1a (pancreas associated transcription factor 1a): (Larval:Protruding-mouth, RNA in situ) PMID:33994352
- ntrk3a (neurotrophic tyrosine kinase, receptor, type 3a): (Larval:Protruding-mouth, RNA in situ) PMID:18667622
- cplx4a (complexin 4a): (Larval:Day 5, immunohistochemistry) PMID:20809954
- plxna4 (plexin A4): (Hatching:Pec-fin, RNA in situ) PMID:29107805
- slit2 (slit homolog 2 (Drosophila)): (Larval:Protruding-mouth, RNA in situ) PMID:17640525; (Hatching:Long-pec, RNA in situ) PMID:33994352
- nyx (nyctalopin): (Larval:Day 5, immunohistochemistry) PMID:17004930; (Larval:Day 4, immunohistochemistry) PMID:17004930
- vim (vimentin): (Larval:Day 5, immunohistochemistry) PMID:9860133
- gja8a (gap junction protein alpha 8 paralog a): (Adult, immunohistochemistry) PMID:27402207
- prps1a (phosphoribosyl pyrophosphate synthetase 1A): (Larval:Day 5, RNA in situ) PMID:27425195
- panx1b (pannexin 1b): (Adult, immunohistochemistry) PMID:34769181
- tenm3 (teneurin transmembrane protein 3): (Larval:Protruding-mouth, immunohistochemistry) PMID:27374343
- olfm1b (olfactomedin 1b): (Larval:Protruding-mouth, RNA in situ) PMID:18667622
- cep290 (centrosomal protein 290): (Hatching:Long-pec, immunohistochemistry) PMID:34155518
- slc25a46 (solute carrier family 25 member 46): (Larval:Protruding-mouth, RNA in situ) PMID:26168012
- synj1 (synaptojanin 1): (Larval:Day 4, immunohistochemistry) PMID:24419318; (Larval:Day 6, immunohistochemistry) PMID:19827152
- pard3ab (par-3 family cell polarity regulator alpha, b): (Larval:Day 5, immunohistochemistry) PMID:15081374; (Larval:Day 4, immunohistochemistry) PMID:15081374
- prr12a (proline rich 12a): (Larval:Protruding-mouth, RNA in situ) PMID:38674426
- slitrk5a: (Larval:Protruding-mouth, RNA in situ) PMID:24123428
- gnrh3 (gonadotropin-releasing hormone 3): (Adult, immunohistochemistry) PMID:28400274
- kif5ab (kinesin family member 5A, b): (Larval:Day 4, RNA in situ) PMID:23684767
- scn1ba (sodium channel, voltage-gated, type I, beta a): (Larval:Day 5, immunohistochemistry) PMID:17623064; (Larval:Protruding-mouth, immunohistochemistry) PMID:17623064; 3 more
- ctbp2a (C-terminal binding protein 2a): (Larval:Day 5, immunohistochemistry) PMID:27292637
- cdh2 (cadherin 2, type 1, N-cadherin (neuronal)): (Hatching:Long-pec, immunohistochemistry) PMID:12020083; (Larval:Day 4, immunohistochemistry) PMID:12020083
- ngfrb (nerve growth factor receptor b): (Adult, RNA in situ) PMID:35330834
- rp2 (RP2 activator of ARL3 GTPase): (Adult, immunohistochemistry) PMID:21282572
- kif5c (kinesin family member 5C): (Larval:Day 4, RNA in situ) PMID:23684767
- slc6a8 (solute carrier family 6 member 8): (Adult, RNA in situ) PMID:20409172
- sypb (synaptophysin b): (Larval:Protruding-mouth, RNA in situ) PMID:16571769
- slitrk3a (SLIT and NTRK-like family, member 3a): (Larval:Protruding-mouth, RNA in situ) PMID:24123428
- kif5aa (kinesin family member 5A, a): (Larval:Day 4, RNA in situ) PMID:23684767
- prps1b (phosphoribosyl pyrophosphate synthetase 1B): (Larval:Day 5, RNA in situ) PMID:27425195
- gucy2d (guanylate cyclase 2D, retinal): (Larval:Days 7-13, immunohistochemistry) PMID:23940527; (Larval:Day 5, immunohistochemistry) PMID:23940527; 3 more
- ran (RAN, member RAS oncogene family): (Larval:Protruding-mouth, RNA in situ) PMID:26864484
- ptp4a1 (protein tyrosine phosphatase 4A1): (Larval:Protruding-mouth, RNA in situ) PMID:23641863
- trpv4 (transient receptor potential cation channel, subfamily V, member 4): (Juvenile:Days 30-44, immunohistochemistry) PMID:22298338; (Larval:Days 7-13, immunohistochemistry) PMID:22298338
- vdra (vitamin D receptor a): (Larval:Protruding-mouth, RNA in situ) PMID:20236534
- asic1a (acid sensing ion channel subunit 1a): (Larval:Day 4, immunohistochemistry) PMID:25446097; (Larval:Day 5, immunohistochemistry) PMID:25446097
- mgat5 (alpha-1,6-mannosylglycoprotein 6-beta-N-acetylglucosaminyltransferase): (Larval:Day 5, RNA in situ) PMID:27795824
- siah2l (seven in absentia homolog 2 (Drosophila)-like): (Larval:Protruding-mouth, RNA in situ) PMID:12915316
- prkcbb (protein kinase C, beta b): (Larval:Protruding-mouth, immunohistochemistry) PMID:18667622
- tpp1 (tripeptidyl peptidase I): (Hatching:Long-pec, immunohistochemistry) PMID:23587805
- mdka (midkine a): (Hatching:Long-pec, immunohistochemistry) PMID:25803551
- onecut1 (one cut homeobox 1): (Hatching:Long-pec, RNA in situ) PMID:39768162
- stil (STIL centriolar assembly protein): (Adult, RT-PCR) PMID:23166330
- nrp2b (neuropilin 2b): (Hatching:Long-pec, RNA in situ) PMID:14724229
- kif5bb (kinesin family member 5B, b): (Larval:Day 4, RNA in situ) PMID:23684767
- cyfip2 (cytoplasmic FMR1 interacting protein 2): (Larval:Protruding-mouth, RNA in situ) PMID:20537992; (Larval:Protruding-mouth, immunohistochemistry) PMID:29669291
- plxna1b (plexin A1b): (Hatching:Pec-fin, RNA in situ) PMID:29107805
- kif5ba (kinesin family member 5B, a): (Larval:Day 4, RNA in situ) PMID:23684767
- igf2bp1 (insulin like growth factor 2 mRNA binding protein 1): (Larval:Protruding-mouth, RNA in situ) PMID:26325373
- guca1c (guanylate cyclase activator 1C): (Adult, immunohistochemistry) PMID:22212098; (Larval:Protruding-mouth, immunohistochemistry) PMID:22212098; 2 more
- grm6a (glutamate metabotropic receptor 6a): (Adult, immunohistochemistry) PMID:39475940; (Larval:Day 5, immunohistochemistry) PMID:39475940
- cadm2a (cell adhesion molecule 2a): (Larval:Days 7-13, immunohistochemistry) PMID:21456004; (Hatching:Long-pec, immunohistochemistry) PMID:21456004; 2 more
- asic2 (acid sensing ion channel subunit 2): (Adult, immunohistochemistry) PMID:25585988
- shtn1 (shootin 1): (Larval:Protruding-mouth, RNA in situ) PMID:32406957
- onecut2 (one cut homeobox 2): (Hatching:Long-pec, RNA in situ) PMID:39768162
- prr12b (proline rich 12b): (Larval:Protruding-mouth, RNA in situ) PMID:38674426
- grik5 (glutamate ionotropic receptor kainate type subunit 5): (Larval:Protruding-mouth, RNA in situ) PMID:30827500
- ptpra (protein tyrosine phosphatase receptor type A): (Larval:Protruding-mouth, immunohistochemistry) PMID:11836793
- ntrk1 (neurotrophic tyrosine kinase, receptor, type 1): (Adult, RNA in situ) PMID:35330834
- nectin1a (nectin cell adhesion molecule 1a): (Larval:Day 5, RNA in situ) PMID:19097185
- grm6b (glutamate metabotropic receptor 6b): (Adult, immunohistochemistry) PMID:39475940; (Adult, immunohistochemistry) PMID:22523578; 2 more
- onecutl (one cut domain, family member, like): (Larval:Protruding-mouth, RNA in situ) PMID:39768162
- eys (EGF-like photoreceptor maintenance factor): (Larval:Day 4, immunohistochemistry) PMID:33514863
- myh10 (myosin, heavy chain 10, non-muscle): (Adult, immunohistochemistry) PMID:19137585
- plxna2 (plexin A2): (Larval:Protruding-mouth, RNA in situ) PMID:32406957
- gdnfa (glial cell derived neurotrophic factor a): (Adult, RNA in situ) PMID:18006155

Structure: retinal inner plexiform layer
The layer within the retina where the bipolar cells synapse with the dendrites of the ganglion cells.
Identifier: ZFA:0001329
Synonyms: inner plexiform layer
Parent terms: is a anatomical entity; is a portion of tissue; part of retinal neural layer
